Organism: Homo sapiens
Source: Harmonizome dataset ENCODE Transcription Factor Binding Site Profiles (part 3 of 3)
Set type: transcription factor binding site profile
Association: gene-transcription factor binding site profile associations by binding of transcription factor near transcription start site of gene in cell line
Measurement: transcription factor DNA-binding by ChIP-seq

Genes, continued:
RCC1, RCC1L, RCC2, RCCD1, RCE1, RCHY1, RCL1, RCN2, RCOR1, RCOR2, RCOR3, RDH10, RDH11, RDH14, RDX, RECQL, RECQL4, RECQL5, REEP3, REEP4, REEP5, REEP6, REL, RELA, RELB,
RELL2, RELN, RELT, REPIN1, REPS1, RER1, RERE, RESF1, REST, RETREG2, RETREG3, RETSAT, REV1, REV3L, REX1BD, REXO1, REXO2, REXO4, RFC1, RFC2, RFC4, RFESD, RFFL, RFNG, RFT1,
RFWD3, RFX1, RFX3, RFXANK, RGCC, RGL1, RGL2, RGP1, RGS19, RGS5, RGS9BP, RHBDD1, RHBDD2, RHBDD3, RHBDF1, RHBDF2, RHBDL1, RHEB, RHEBL1, RHNO1, RHOA, RHOBTB3, RHOC, RHOF, RHOG,
RHOT1, RHOT2, RHPN1, RHPN1-AS1, RIBC1, RIC1, RIC8A, RIC8B, RICTOR, RIDA, RIF1, RILP, RILPL1, RILPL2, RIMKLB, RIMOC1, RING1, RINT1, RIOK1, RIOK3, RIOX2, RIPK2, RIPOR1, RIPOR3, RIT1,
RITA1, RLF, RLIG1, RMC1, RMDN1, RMDN3, RMI2, RMND1, RMND5B, RMP64, RMRP, RNASE4, RNASEH1, RNASEH2A, RNASEH2B, RNASEH2C, RNASEK, RNASEK-C17orf49, RNASET2, RND2, RNF10, RNF11, RNF111, RNF113A, RNF114,
RNF115, RNF121, RNF123, RNF126, RNF130, RNF138, RNF139, RNF141, RNF145, RNF146, RNF151, RNF157, RNF166, RNF167, RNF168, RNF169, RNF170, RNF187, RNF19A, RNF19B, RNF2, RNF20, RNF207, RNF213, RNF214,
RNF216, RNF216P1, RNF217-AS1, RNF24, RNF25, RNF32, RNF32-DT, RNF34, RNF38, RNF4, RNF40, RNF41, RNF44, RNF6, RNF7, RNF8, RNFT1, RNFT2, RNGTT, RNH1, RNMT, RNPEP, RNPEPL1, RNPS1, RNU11,
RNU12, RNU4ATAC, RO60, ROBO2, ROCK1P1, ROCK2, ROGDI, ROM1, ROMO1, ROPN1L, ROR2, RP9, RP9P, RPA2, RPAIN, RPAP1, RPAP2, RPAP3, RPF1, RPF2, RPGR, RPGRIP1L, RPIA, RPL10, RPL10A,
RPL11, RPL12, RPL13, RPL13A, RPL13AP5, RPL14, RPL15, RPL18, RPL18A, RPL19, RPL22, RPL22L1, RPL23, RPL23A, RPL23AP7, RPL26, RPL26L1, RPL27, RPL27A, RPL28, RPL29, RPL3, RPL30, RPL31, RPL32,
RPL34, RPL35, RPL36, RPL36A, RPL36A-HNRNPH2, RPL36AL, RPL37, RPL37A, RPL38, RPL39L, RPL4, RPL41, RPL6, RPL7, RPL7A, RPL7L1, RPL8, RPLP0, RPLP1, RPLP2, RPN1, RPN2, RPP25, RPP38, RPP38-DT,
RPP40, RPPH1, RPRD1A, RPRD1B, RPRD2, RPRML, RPS10, RPS10-NUDT3, RPS11, RPS12, RPS13, RPS14, RPS15, RPS15A, RPS16, RPS19, RPS19BP1, RPS2, RPS20, RPS21, RPS23, RPS24, RPS25, RPS26, RPS27,
RPS27A, RPS27L, RPS28, RPS3, RPS3A, RPS4X, RPS5, RPS6, RPS6KA1, RPS6KA3, RPS6KA4, RPS6KB2, RPS6KC1, RPS7, RPS8, RPS9, RPSA, RPTOR, RPUSD1, RPUSD2, RPUSD3, RPUSD4, RRAGA, RRAGC, RRAS,
RRBP1, RREB1, RRM1, RRM2, RRM2B, RRN3, RRN3P3, RRP1, RRP12, RRP15, RRP1B, RRP36, RRP7A, RRP8, RRP9, RRS1, RSAD1, RSBN1, RSBN1L, RSF1, RSL1D1, RSL24D1, RSPH1, RSPH3, RSRC1,
RSRC2, RSRP1, RSU1, RTBDN, RTCA, RTEL1, RTEL1-TNFRSF6B, RTF1, RTF2, RTKN, RTL10, RTL8A, RTL8C, RTN2, RTN3, RTN4, RTN4IP1, RTN4R, RTRAF, RTTN, RUBCN, RUFY1, RUFY2, RUNDC1, RUNDC3A,
RUSC1-AS1, RUSC2, RUSF1, RUVBL1, RUVBL2, RWDD1, RWDD2A, RWDD2B, RWDD3, RXRA, RXYLT1, RYBP, RYK, RYR1, S100A11, S100A13, S100A2, S100PBP, S100Z, S1PR2, SAAL1, SAC3D1, SACK1A, SACK1D, SACK1G,
SACK1H, SACM1L, SAE1, SAFB, SAFB2, SAGE1, SAMD1, SAMD10, SAMD11, SAMD13, SAMD15, SAMD4A, SAMD4B, SAMD8, SAMTOR, SANBR, SAP130, SAP30, SAP30BP, SAP30L, SAPCD2, SAR1A, SAR1B, SARAF, SARNP,
SARS1, SARS2, SART1, SART3, SASS6, SAT1, SAT2, SAV1, SAXO2, SAYSD1, SBDS, SBDSP1, SBF2, SBK3, SBNO2, SCAF1, SCAF11, SCAF4, SCAF8, SCAI, SCAMP1, SCAMP2, SCAMP3, SCAMP4, SCAMP5,
SCAND1, SCAND2P, SCAP, SCARB1, SCARB2, SCARNA13, SCARNA16, SCARNA2, SCCPDH, SCD, SCFD1, SCFD2, SCG3, SCLT1, SCMH1, SCN3B, SCN5A, SCN8A, SCN9A, SCNM1, SCO1, SCO2, SCPEP1, SCRIB, SCRN3,
SCRT1, SCRT2, SCYL1, SCYL2, SCYL3, SDAD1, SDC3, SDC4, SDCBP, SDCCAG8, SDE2, SDF2, SDF2L1, SDF4, SDHA, SDHAF1, SDHAF2, SDHAF3, SDHAP1, SDHC, SDHD, SDR39U1, SEC11A, SEC11C, SEC13,
SEC14L1, SEC14L5, SEC16A, SEC22B, SEC22C, SEC23A, SEC23B, SEC23IP, SEC24A, SEC24C, SEC24D, SEC31A, SEC61A1, SEC61A2, SEC61B, SEC63, SECISBP2, SECISBP2L, SEH1L, SEL1L, SELENOF, SELENOH, SELENOI, SELENOS, SEM1,
SEMA4B, SEMA4C, SEMA6C, SEMA7A, SENP1, SENP2, SENP3, SENP3-EIF4A1, SENP5, SENP6, SENP7, SEPHS1, SEPHS2, SEPT5-GP1BB, SEPTIN1, SEPTIN11, SEPTIN2, SEPTIN5, SEPTIN7, SEPTIN7P2, SEPTIN8, SERBP1, SERF2-C15ORF63, SERGEF, SERHL2,
SERINC1, SERINC3, SERINC4, SERINC5, SERP1, SERPINB1, SERPINB6, SERPINB9, SERPINH1, SERPINI1, SERTAD1, SERTAD2, SERTAD3, SESN1, SESN2, SETD1A, SETD1B, SETD2, SETD4, SETD5, SETD6, SETD9, SETMAR, SETX, SEZ6,
SEZ6L2, SF1, SF3A1, SF3A2, SF3A3, SF3B1, SF3B2, SF3B4, SF3B5, SF3B6, SFI1, SFPQ, SFSWAP, SFT2D1, SFT2D2, SFT2D3, SFXN1, SFXN2, SFXN5, SGF29, SGMS1, SGO1, SGO2, SGPL1, SGPP1,
SGSM2, SGSM3, SGTA, SGTB, SH2B1, SH2B2, SH2B3, SH2D3A, SH3BGR, SH3BGRL2, SH3BGRL3, SH3BP1, SH3BP5L, SH3GL1, SH3GLB1, SH3GLB2, SH3YL1, SHARPIN, SHB, SHBG, SHC1, SHCBP1, SHF, SHISA4, SHKBP1,
SHLD2, SHOC2, SHPK, SHPRH, SHQ1, SHROOM1, SIAH1, SIAH2, SIK1, SIK2, SIKE1, SIL1, SIN3A, SIN3B, SINHCAF, SIPA1, SIPA1L3, SIRAL1, SIRAL2, SIRT1, SIRT2, SIRT3, SIRT5, SIRT6, SIRT7,
SIVA1, SIX5, SKA1, SKA2, SKA3, SKI, SKIC8, SKIDA1, SKIL, SKOR1, SKP1, SKP2, SLAIN2, SLBP, SLC10A4, SLC11A2, SLC12A2, SLC12A4, SLC12A6, SLC12A9, SLC14A1, SLC15A4, SLC16A1, SLC16A5, SLC16A6,
SLC18B1, SLC19A1, SLC19A2, SLC1A4, SLC1A5, SLC20A1, SLC20A2, SLC22A23, SLC22A31, SLC22A4, SLC25A1, SLC25A10, SLC25A11, SLC25A12, SLC25A13, SLC25A14, SLC25A15, SLC25A16, SLC25A19, SLC25A20, SLC25A22, SLC25A23, SLC25A24, SLC25A25, SLC25A28,
SLC25A3, SLC25A32, SLC25A33, SLC25A35, SLC25A36, SLC25A37, SLC25A38, SLC25A39, SLC25A4, SLC25A40, SLC25A44, SLC25A45, SLC25A46, SLC25A5, SLC25A5-AS1, SLC25A51, SLC25A53, SLC25A6, SLC26A1, SLC26A2, SLC26A6, SLC27A1, SLC27A4, SLC27A5, SLC29A1,
SLC29A2, SLC29A3, SLC2A1, SLC2A13, SLC2A4, SLC2A4RG, SLC2A8, SLC30A1, SLC30A10, SLC30A5, SLC30A6, SLC30A7, SLC30A9, SLC31A1, SLC31A2, SLC33A1, SLC33A2, SLC35A1, SLC35A2, SLC35A3, SLC35A4, SLC35A5, SLC35B1, SLC35B2, SLC35B3,
SLC35B4, SLC35C1, SLC35D4, SLC35E1, SLC35E3, SLC35F2, SLC35F5, SLC35F6, SLC35G1, SLC35H1, SLC36A1, SLC37A3, SLC38A10, SLC38A12, SLC38A2, SLC38A6, SLC38A7, SLC38A9, SLC39A1, SLC39A10, SLC39A11, SLC39A13, SLC39A14, SLC39A3, SLC39A6,
SLC39A8, SLC3A2, SLC40A1, SLC41A1, SLC43A1, SLC43A2, SLC44A1, SLC45A3, SLC45A4, SLC48A1, SLC49A4, SLC4A1, SLC4A1AP, SLC4A2, SLC50A1, SLC52A2, SLC5A11, SLC5A3, SLC5A5, SLC5A6, SLC60A2, SLC61A1, SLC66A1, SLC66A2, SLC66A3,
SLC68A1, SLC6A19, SLC6A6, SLC6A9, SLC71A1, SLC75A1, SLC7A1, SLC7A5, SLC7A5P1, SLC7A5P2, SLC7A6, SLC7A6OS, SLC8A2, SLC8B1, SLC9A1, SLC9A3-OT1, SLC9A5, SLC9A8, SLC9B1, SLC9D1, SLCO4A1, SLF1, SLF2, SLIRP, SLK,
SLMO2-ATP5E, SLTM, SLX4, SLX4IP, SLX9, SMAD2, SMAD3, SMAD5, SMAD5-AS1, SMAD6, SMAGP, SMAP1, SMAP2, SMARCA4, SMARCA5, SMARCAD1, SMARCAL1, SMARCC1, SMARCC2, SMARCD1, SMARCD2, SMARCE1, SMC1A, SMC2, SMC4,
SMC6, SMCHD1, SMCO4, SMCR8, SMDT1, SMG1, SMG5, SMG7, SMG7-AS1, SMIM10, SMIM11, SMIM12, SMIM13, SMIM14, SMIM15, SMIM19, SMIM29, SMIM5, SMIM7, SMIM8, SMOX, SMPD1, SMPD2, SMPD3, SMPD4,
SMS, SMTN, SMU1, SMUG1, SMURF1, SMURF2, SMYD2, SMYD3, SMYD5, SNAI1, SNAI3, SNAP23, SNAP25, SNAP29, SNAP47, SNAPC1, SNAPC2, SNAPC3, SNAPC4, SNAPC5, SNAPIN, SNCG, SND1, SNF8, SNHG1,
SNHG10, SNHG11, SNHG12, SNHG15, SNHG20, SNHG29, SNHG3, SNHG32, SNHG4, SNHG5, SNHG6, SNHG7, SNHG8, SNHG9, SNIP1, SNORA10, SNORA13, SNORA14B, SNORA16A, SNORA17A, SNORA21, SNORA24, SNORA26, SNORA3A, SNORA44,
SNORA48, SNORA50C, SNORA57, SNORA6, SNORA61, SNORA64, SNORA67, SNORA70, SNORA71D, SNORA71E, SNORA78, SNORA7A, SNORA80B, SNORA84, SNORA9, SNORD101, SNORD104, SNORD105, SNORD110, SNORD12B, SNORD12C, SNORD15A, SNORD15B, SNORD16, SNORD18A,
SNORD1C, SNORD2, SNORD22, SNORD24, SNORD25, SNORD26, SNORD27, SNORD28, SNORD29, SNORD30, SNORD31, SNORD35B, SNORD37, SNORD38A, SNORD38B, SNORD42B, SNORD43, SNORD44, SNORD46, SNORD48, SNORD49A, SNORD49B, SNORD4B, SNORD50A, SNORD50B,
SNORD54, SNORD55, SNORD59A, SNORD60, SNORD68, SNORD74, SNORD75, SNORD76, SNORD77, SNORD95, SNORD96A, SNRK, SNRNP200, SNRNP35, SNRNP40, SNRNP48, SNRNP70, SNRPA, SNRPA1, SNRPB, SNRPB2, SNRPC, SNRPD1, SNRPD2, SNRPD3,
SNRPE, SNRPF, SNRPG, SNTA1, SNTB2, SNU13, SNUPN, SNX1, SNX13, SNX14, SNX17, SNX18, SNX19, SNX24, SNX25, SNX27, SNX29, SNX3, SNX30, SNX33, SNX5, SNX8, SNX9, SOAT1, SOCS1,
SOCS2, SOCS3, SOCS4, SOCS5, SOCS7, SOD1, SOD2, SON, SORBS1, SORT1, SOS1, SOX12, SOX18, SP100, SP2, SP3, SP4, SP5, SP9, SPA17, SPACA9, SPAG17, SPAG4, SPAG5, SPAG5-AS1,
SPAG7, SPAG8, SPAG9, SPAST, SPATA2, SPATA24, SPATA2L, SPATA33, SPATA4, SPATA7, SPATS2, SPC25, SPCS1, SPCS2, SPCS3, SPDYC, SPECC1, SPEF1, SPEN, SPEN-AS1, SPG11, SPG21, SPG7, SPHK1, SPHK2,
SPIDR, SPINDOC, SPINK4, SPIRE1, SPIRE2, SPMIP4, SPMIP8, SPN, SPNS1, SPOPL, SPOUT1, SPPL2A, SPPL2B, SPPL3, SPR, SPRED1, SPRED2, SPRING1, SPRTN, SPRY4, SPRYD4, SPSB1, SPSB2, SPSB3, SPTBN4,
SPTLC1, SPTLC2, SPTY2D1, SQLE, SQSTM1, SRA1, SRBD1, SRC, SRCAP, SRCIN1, SRD5A1, SRD5A3, SREBF1, SREBF2, SREK1, SRF, SRFBP1, SRM, SRP14, SRP19, SRP68, SRP72, SRP9, SRPK1, SRPK2,
SRPRA, SRRD, SRRM1, SRRM2, SRRM3, SRRT, SRSF1, SRSF10, SRSF11, SRSF2, SRSF4, SRSF5, SRSF6, SRSF7, SRSF8, SRSF9, SS18, SS18L1, SS18L2, SSB, SSBP1, SSBP2, SSBP3, SSBP4, SSH1,
SSH2, SSNA1, SSR1, SSR2, SSR3, SSR4, SSR4P1, SSRP1, SSU72, SSX2IP, ST13, ST20, ST20-AS1, ST20-MTHFS, ST3GAL2, ST3GAL3, ST3GAL5, ST6GAL1, ST6GALNAC4, ST6GALNAC6, ST7, ST7-AS1, ST7-OT4, ST7L, STAG1,
STAG3L4, STAM, STAM2, STARD10, STARD3, STARD3NL, STARD4, STARD7, STARD9, STAT1, STAT2, STAT3, STAT5A, STAT5B, STAT6, STAU1, STAU2, STEAP1, STEAP1B, STEAP3, STIL, STIM1, STIM2, STIMATE, STIMATE-MUSTN1,
STING1, STIP1, STK10, STK11, STK11IP, STK16, STK17A, STK24, STK25, STK26, STK3, STK35, STK36, STK38, STK39, STK4, STK40, STKLD1, STMN1, STMN3, STMP1, STN1, STOM, STOML1, STOML2,
STPG1, STRA13, STRADA, STRADB, STRBP, STRIP1, STRIP2, STRN, STRN3, STRN4, STT3A, STT3B, STUB1, STX10, STX12, STX16, STX16-NPEPL1, STX17, STX18, STX1A, STX2, STX3, STX4, STX5, STX6,
STX7, STXBP1, STXBP2, STXBP3, STXBP4, STXBP5, STYX, STYXL1, SUB1, SUCLG1, SUCLG2, SUCO, SUDS3, SUFU, SUGCT, SUGP1, SUGP2, SUGT1, SUGT1P1, SUMF1, SUMF2, SUMO1, SUMO2, SUMO3, SUN2,
SUPT20H, SUPT3H, SUPT4H1, SUPT5H, SUPT6H, SUPT7L, SUPV3L1, SURF1, SURF2, SURF4, SURF6, SUSD1, SUSD6, SUV39H1, SUV39H2, SUZ12, SUZ12P1, SVBP, SVIP, SVOP, SWI5, SWT1, SYAP1, SYCE2, SYDE2,
SYF2, SYMPK, SYN1, SYNC, SYNCRIP, SYNDIG1L, SYNGAP1, SYNGR2, SYNGR4, SYNJ1, SYNJ2, SYNRG, SYP, SYPL1, SYS1, SYS1-DBNDD2, SYT3, SYT5, SYT7, SYVN1, SZRD1, SZT2, TAB2, TACC3, TACO1,
TADA1, TADA2A, TADA2B, TADA3, TAF10, TAF11, TAF12, TAF13, TAF1A, TAF1B, TAF1C, TAF1D, TAF3, TAF4, TAF4B, TAF5, TAF5L, TAF6, TAF6L, TAF7, TAF8, TAF9, TAFAZZIN, TAGLN2, TAL1,
TALDO1, TAMM41, TANGO2, TANGO6, TAOK1, TAOK2, TAOK3, TARBP1, TARBP2, TARDBP, TARS1, TARS3, TAS1R1, TASOR2, TASP1, TATDN1, TATDN2, TATDN3, TAX1BP1, TBC1D10A, TBC1D10B, TBC1D12, TBC1D13, TBC1D14, TBC1D15,
TBC1D16, TBC1D17, TBC1D2, TBC1D20, TBC1D22A, TBC1D22B, TBC1D24, TBC1D25, TBC1D31, TBC1D32, TBC1D5, TBC1D7, TBC1D9B, TBCA, TBCB, TBCC, TBCCD1, TBCD, TBCE, TBCK, TBK1, TBKBP1, TBL1X, TBL1XR1, TBL2,
TBL3, TBP, TBPL1, TBX1, TBX18, TBX6, TBXA2R, TBXAS1, TCAIM, TCEA1, TCEAL8, TCEANC2, TCERG1, TCF12, TCF3, TCF7, TCHP, TCIRG1, TCOF1, TCP1, TCP11L1, TCP11L2, TCTA, TCTN1, TCTN2,
TDG, TDP1, TDRD7, TEAD1, TEAD3, TEC, TECPR2, TEDC1, TEDC2, TEFM, TEKT4P2, TELO2, TEN1, TEN1-CDK3, TENT4A, TENT4B, TENT5A, TENT5C, TEP1, TEPSIN, TERC, TERF2, TERF2IP, TERT, TES,
TESC, TESMIN, TET1, TET2, TEX10, TEX14, TEX22, TEX261, TEX264, TFAM, TFAP4, TFB1M, TFB2M, TFCP2, TFE3, TFEB, TFIP11, TFPT, TFR2, TFRC, TGFB1, TGFBR1, TGFBRAP1, TGIF2, TGIF2-RAB5IF,
TGOLN2, TGS1, THADA, THAP1, THAP11, THAP12, THAP2, THAP3, THAP4, THAP5, THAP6, THAP7, THAP7-AS1, THAP8, THBS3, THEM4, THEM6, THG1L, THOC1, THOC5, THOC6, THOP1, THRAP3, THRB, THSD1P1,
THUMPD1, THUMPD2, THUMPD3, THYN1, TIA1, TIAL1, TICAM1, TICAM2, TIFA, TIGAR, TIGD1, TIGD2, TIGD4, TIGD5, TIGD6, TIGD7, TIMCC, TIMELESS, TIMM10, TIMM10B, TIMM13, TIMM17A, TIMM17B, TIMM21, TIMM22,
TIMM29, TIMM44, TIMM50, TIMM8B, TIMM9, TINF2, TIPARP, TIPARP-AS1, TIPE1, TIPRL, TJAP1, TJP1, TK1, TK2, TKFC, TKT, TLCD1, TLCD2, TLCD4-RWDD3, TLE3, TLE5, TLK2, TLN1, TLNRD1, TLR5,
TM2D1, TM2D2, TM2D3, TM4SF19, TM4SF19-DYNLT2B, TM7SF2, TM7SF3, TM9SF1, TM9SF2, TM9SF3, TM9SF4, TMA16, TMA7, TMBIM4, TMBIM6, TMC7, TMC8, TMCC2, TMCO1, TMCO6, TMED1, TMED10, TMED2, TMED3, TMED4,
TMED5, TMED7, TMED7-TICAM2, TMED8, TMED9, TMEM101, TMEM102, TMEM11, TMEM115, TMEM116, TMEM117, TMEM120A, TMEM120B, TMEM121B, TMEM123, TMEM126A, TMEM127, TMEM128, TMEM129, TMEM131, TMEM131L, TMEM134, TMEM135, TMEM138, TMEM143,
TMEM145, TMEM147, TMEM14B, TMEM14C, TMEM150A, TMEM158, TMEM160, TMEM161A, TMEM161B, TMEM164, TMEM165, TMEM167B, TMEM168, TMEM17, TMEM175, TMEM179, TMEM179B, TMEM18, TMEM181, TMEM183A, TMEM183BP, TMEM184B, TMEM185B, TMEM186, TMEM187,
TMEM191A, TMEM192, TMEM198, TMEM198B, TMEM200B, TMEM201, TMEM203, TMEM208, TMEM214, TMEM216, TMEM217, TMEM219, TMEM222, TMEM223, TMEM230, TMEM231, TMEM234, TMEM237, TMEM238, TMEM242, TMEM243, TMEM245, TMEM248, TMEM25, TMEM250,
TMEM256, TMEM256-PLSCR3, TMEM258, TMEM259, TMEM260, TMEM263, TMEM267, TMEM268, TMEM33, TMEM35B, TMEM38A, TMEM38B, TMEM39B, TMEM41A, TMEM41B, TMEM43, TMEM44, TMEM50A, TMEM50B, TMEM51, TMEM51-AS1, TMEM52, TMEM53, TMEM54, TMEM59,
TMEM60, TMEM62, TMEM63A, TMEM63B, TMEM64, TMEM68, TMEM69, TMEM72-AS1, TMEM74, TMEM79, TMEM80, TMEM87A, TMEM87B, TMEM9, TMEM91, TMEM94, TMEM97, TMEM9B, TMLHE, TMOD2, TMOD3, TMPO, TMPPE, TMSB10, TMSB4X,
TMTC3, TMUB1, TMX2, TMX2-CTNND1, TMX3, TNFAIP1, TNFAIP3, TNFAIP8, TNFRSF10A, TNFRSF10A-DT, TNFRSF10B, TNFRSF12A, TNFRSF1B, TNFSF9, TNIK, TNIP2, TNKS2, TNNC1, TNNI3, TNPO1, TNPO2, TNPO3, TNRC6A, TNRC6B, TNS2,
TOB1, TOB2, TOB2P1, TOE1, TOGARAM1, TOLLIP, TOM1, TOM1L2, TOMM20, TOMM22, TOMM34, TOMM40, TOMM5, TOMM6, TOMM70, TONSL, TOP1, TOP1MT, TOP2A, TOP2B, TOP3A, TOP3B, TOPBP1, TOPORS, TOR1A,
TOR1AIP1, TOR1AIP2, TOR1B, TOR2A, TOR3A, TOR4A, TOX4, TP53, TP53BP2, TP53I13, TP53I3, TP53INP1, TP53INP2, TP53RK, TPCN1, TPCN2, TPD52L1, TPD52L2, TPGS1, TPGS2, TPH2, TPI1, TPI1P2, TPK1, TPM2,
TPMT, TPP2, TPR, TPRA1, TPRG1L, TPRKB, TPRN, TPST2, TPT1, TPTEP1, TPX2, TRA2B, TRABD, TRADD, TRAF2, TRAF3, TRAF3IP2-AS1, TRAF4, TRAF6, TRAF7, TRAK2, TRAM1, TRAM2, TRAP1, TRAPPC1,
TRAPPC10, TRAPPC12, TRAPPC14, TRAPPC2, TRAPPC2L, TRAPPC3, TRAPPC4, TRAPPC5, TRAPPC6A, TRAPPC6B, TRAPPC8, TRDMT1, TREML1, TREML2, TRIAP1, TRIB1, TRIB2, TRIB3, TRIM11, TRIM13, TRIM14, TRIM24, TRIM25, TRIM28, TRIM3,
TRIM33, TRIM35, TRIM37, TRIM4, TRIM41, TRIM44, TRIM52, TRIM56, TRIM58, TRIM59, TRIM6, TRIM6-TRIM34, TRIM62, TRIM65, TRIM67, TRIM7, TRIM8, TRIP12, TRIP13, TRIP4, TRIP6, TRIR, TRIT1, TRMO, TRMT1,
TRMT10A, TRMT10B, TRMT10C, TRMT11, TRMT112, TRMT13, TRMT1L, TRMT2A, TRMT44, TRMT5, TRMT6, TRMT61A, TRMT61B, TRMU, TRNAU1AP, TRNT1, TRPC1, TRPC4AP, TRPM4, TRPM7, TRPT1, TRPV3, TRRAP, TRUB2, TSACC,
TSC1, TSC2, TSC22D2, TSC22D4, TSEN15, TSEN2, TSEN34, TSEN54, TSFM, TSG101, TSGA10, TSHZ1, TSKU, TSLIG1, TSLIG2, TSLIG3B, TSLIG3C, TSN, TSNARE1, TSNAX, TSNAX-DISC1, TSNAXIP1, TSPAN12, TSPAN14, TSPAN17,
TSPAN18, TSPAN3, TSPAN32, TSPAN4, TSPOAP1, TSPYL2, TSR1, TSR2, TSR3, TSSC4, TSSK6, TST, TSTD2, TTC1, TTC12, TTC13, TTC14, TTC16, TTC17, TTC19, TTC21A, TTC21B, TTC23, TTC23L, TTC27,
TTC28-AS1, TTC3, TTC31, TTC32, TTC33, TTC4, TTC41P, TTC5, TTC7A, TTC9B, TTC9C, TTF1, TTF2, TTI1, TTLL11, TTLL12, TTLL13, TTLL4, TTLL5, TTLL6, TTLL7, TTPAL, TUBA1B, TUBA1C, TUBB2A,
TUBB3, TUBB4B, TUBB6, TUBE1, TUBG1, TUBGCP2, TUBGCP3, TUBGCP4, TUBGCP5, TUBGCP6, TUFM, TUG1, TULP2, TULP3, TUSC2, TUSC3, TUT1, TUT4, TUT7, TVP23B, TVP23C, TVP23C-CDRT4, TWF1, TWNK, TWSG1,
TXLNA, TXLNG, TXN, TXNDC11, TXNDC12, TXNDC17, TXNDC5, TXNDC9, TXNIP, TXNL1, TXNL4A, TXNL4B, TXNRD2, TYK2, TYMS, TYMSOS, TYRO3, TYROBP, TYW1, TYW1B, U2AF1, U2AF1L4, U2AF2, U2SURP, UAP1,
UBA1, UBA2, UBA52, UBA6, UBAC1, UBAC2, UBAC2-AS1, UBALD1, UBALD2, UBAP2, UBAP2L, UBASH3A, UBB, UBC, UBE2B, UBE2D1, UBE2D2, UBE2D4, UBE2E1, UBE2E3, UBE2F, UBE2F-SCLY, UBE2G1, UBE2G2, UBE2H,
UBE2I, UBE2J2, UBE2K, UBE2L3, UBE2M, UBE2N, UBE2O, UBE2Q1, UBE2Q2, UBE2S, UBE2V2, UBE2W, UBE2Z, UBE3A, UBE3B, UBE3C, UBE3D, UBFD1, UBIAD1, UBL4A, UBL5, UBL7, UBLCP1, UBN1, UBN2,
UBOX5, UBP1, UBQLN1, UBQLN4, UBR1, UBR2, UBR3, UBR4, UBR5, UBR7, UBTD1, UBTF, UBXN1, UBXN10, UBXN2A, UBXN2B, UBXN4, UBXN6, UBXN8, UCHL3, UCHL5, UCK1, UCK2, UCKL1, UCP2,
UEVLD, UFD1, UFL1, UFSP1, UFSP2, UGCG, UGDH, UGGT1, UGGT2, UGP2, UHMK1, UHRF1, UIMC1, ULBP1, ULBP2, ULK1, ULK3, ULK4, UMPS, UNC119, UNC119B, UNC13A, UNC13B, UNC13D, UNC45A,
UNC50, UNC93B1, UNG, UNK, UNKL, UPF1, UPF2, UPF3A, UPF3B, UPP1, UQCC2, UQCC3, UQCC5, UQCC6, UQCR10, UQCR11, UQCRFS1, UQCRH, UQCRQ, URB1, URB1-DT, URB2, URGCP, URGCP-MRPS24, URM1,
UROD, USB1, USE1, USF1, USF2, USF3, USH1G, USO1, USP10, USP14, USP15, USP16, USP18, USP19, USP2, USP20, USP21, USP22, USP24, USP25, USP27X, USP3, USP30, USP31, USP32,
USP33, USP34, USP35, USP36, USP37, USP38, USP39, USP4, USP40, USP42, USP45, USP47, USP48, USP49, USP5, USP53, USP6NL, USP7, USP9X, USPL1, UTP11, UTP14A, UTP15, UTP18, UTP20,
UTP23, UTP25, UTP3, UTP4, UTP6, UTS2B, UVRAG, UVSSA, UXS1, VAC14, VAMP1, VAMP2, VAMP3, VAMP4, VANGL1, VAPA, VAPB, VASN, VASP, VAT1, VCF1, VCL, VCP, VCPIP1, VCPKMT,
VDAC1, VDAC2, VDAC3, VDR, VEGFA, VEZF1, VEZT, VGF, VHL, VILL, VIM, VIPAS39, VIRMA, VKORC1, VKORC1L1, VMA12, VMA21, VMA22, VMAC, VMP1, VOPP1, VPS11, VPS13B, VPS13C, VPS13D,
VPS16, VPS18, VPS25, VPS26A, VPS26B, VPS26C, VPS28, VPS29, VPS33A, VPS35, VPS35L, VPS36, VPS37A, VPS37B, VPS37C, VPS37D, VPS39, VPS41, VPS45, VPS4A, VPS4B, VPS50, VPS53, VPS54, VPS72,
VPS8, VPS9D1, VRK1, VRK2, VRK3, VSIG10L, VSIR, VTA1, VTI1B, VTRNA1-1, VTRNA1-2, VTRNA1-3, VWA1, VWA8, VWDE, WAC, WAPL, WARS1, WARS2, WASF1, WASF2, WASH2P, WASHC2A, WASHC2C, WASHC4,
WASHC5, WASL, WBP2, WBP4, WDFY1, WDFY2, WDHD1, WDPCP, WDR1, WDR11, WDR12, WDR13, WDR18, WDR24, WDR25, WDR26, WDR27, WDR3, WDR31, WDR35, WDR36, WDR37, WDR38, WDR4, WDR41,
WDR43, WDR44, WDR45, WDR45B, WDR47, WDR48, WDR53, WDR55, WDR59, WDR5B, WDR62, WDR7, WDR70, WDR73, WDR74, WDR75, WDR76, WDR77, WDR81, WDR82, WDR83OS, WDR87, WDR89, WDSUB1, WDTC1,
WEE1, WFDC3, WHAMM, WHRN, WIPF2, WIPI1, WIPI2, WIZ, WNK1, WNK4, WNT3, WNT4, WNT9A, WRAP53, WRAP73, WRN, WRNIP1, WSB2, WT1, WT1-AS, WTAP, WWC2, WWC2-AS2, WWOX, WWP1,
WWP2, XAB2, XBP1, XIAP, XKR4, XKR7, XKR9, XPC, XPNPEP3, XPO1, XPO4, XPO5, XPO6, XPOT, XPR1, XRCC2, XRCC3, XRCC6, XRN1, XRN2, XRRA1, XTBD1, XXYLT1, XYLB, XYLT2,
YAE1, YAF2, YARS1, YARS2, YBEY, YBX1, YBX2, YBX3, YDJC, YEATS2, YEATS4, YES1, YIF1A, YIF1B, YIPF1, YIPF2, YIPF3, YIPF5, YIPF6, YJU2B, YKT6, YLPM1, YPEL1, YPEL2, YPEL3,
YPEL4, YPEL5, YRDC, YTHDC1, YTHDC2, YTHDF1, YTHDF2, YTHDF3, YWHAB, YWHAE, YWHAG, YWHAQ, YWHAZ, YY1, YY1AP1, ZBED11, ZBED6, ZBED8L, ZBTB11, ZBTB14, ZBTB17, ZBTB2, ZBTB21, ZBTB24, ZBTB26,
ZBTB35, ZBTB37, ZBTB39, ZBTB4, ZBTB40, ZBTB41, ZBTB42, ZBTB43, ZBTB44, ZBTB45, ZBTB47, ZBTB48, ZBTB49, ZBTB5, ZBTB6, ZBTB7A, ZBTB7B, ZC2HC1C, ZC3H10, ZC3H11A, ZC3H12A, ZC3H14, ZC3H15, ZC3H18, ZC3H3,
ZC3H4, ZC3H6, ZC3H7A, ZC3H7B, ZC3H8, ZC3HAV1, ZC3HC1, ZCCHC10, ZCCHC14, ZCCHC17, ZCCHC2, ZCCHC24, ZCCHC4, ZCCHC7, ZCCHC8, ZCCHC9, ZCRB1, ZCWPW1, ZDHHC12, ZDHHC14, ZDHHC17, ZDHHC18, ZDHHC24, ZDHHC3, ZDHHC4,
ZDHHC5, ZDHHC7, ZDHHC8, ZDHHC9, ZEB1, ZEB1-AS1, ZER1, ZFAND1, ZFAND2A, ZFAND2B, ZFAND3, ZFAND5, ZFAND6, ZFAS1, ZFAT, ZFC3H1, ZFHX2, ZFP1, ZFP14, ZFP36, ZFP36L1, ZFP36L2, ZFP37, ZFP41, ZFP62,
ZFP64, ZFP69, ZFP69B, ZFP90, ZFP91, ZFP91-CNTF, ZFPL1, ZFPM1, ZFPM2, ZFR, ZFTA, ZFTRAF1, ZFX, ZFYVE1, ZFYVE16, ZFYVE19, ZFYVE21, ZFYVE26, ZFYVE28, ZFYVE9, ZGPAT, ZHX1, ZHX1-C8orf76, ZIC5, ZKSCAN1,
ZKSCAN2, ZKSCAN3, ZKSCAN5, ZKSCAN8, ZMAT3, ZMAT5, ZMIZ1, ZMIZ2, ZMPSTE24, ZMYM5, ZMYM6, ZMYND12, ZMYND19, ZMYND8, ZNF10, ZNF100, ZNF101, ZNF121, ZNF133, ZNF134, ZNF138, ZNF140, ZNF142, ZNF143, ZNF146,
ZNF148, ZNF155, ZNF160, ZNF165, ZNF169, ZNF17, ZNF174, ZNF175, ZNF18, ZNF180, ZNF181, ZNF184, ZNF189, ZNF195, ZNF197, ZNF2, ZNF200, ZNF202, ZNF204P, ZNF205, ZNF211, ZNF212, ZNF213, ZNF215, ZNF219,
ZNF22, ZNF22-AS1, ZNF222, ZNF224, ZNF225, ZNF226, ZNF227, ZNF23, ZNF230, ZNF233, ZNF235, ZNF236, ZNF239, ZNF24, ZNF25, ZNF250, ZNF251, ZNF252P, ZNF252P-AS1, ZNF26, ZNF260, ZNF263, ZNF266, ZNF267, ZNF268,
ZNF271P, ZNF274, ZNF276, ZNF277, ZNF280B, ZNF280C, ZNF280D, ZNF282, ZNF292, ZNF296, ZNF3, ZNF304, ZNF317, ZNF318, ZNF319, ZNF32, ZNF322, ZNF324, ZNF324B, ZNF326, ZNF331, ZNF333, ZNF337, ZNF33A, ZNF33B,
ZNF34, ZNF341, ZNF343, ZNF346, ZNF347, ZNF35, ZNF350, ZNF354A, ZNF354B, ZNF358, ZNF367, ZNF37A, ZNF37BP, ZNF384, ZNF385A, ZNF391, ZNF394, ZNF395, ZNF396, ZNF397, ZNF398, ZNF408, ZNF41, ZNF410, ZNF414,
ZNF416, ZNF420, ZNF425, ZNF426, ZNF428, ZNF429, ZNF432, ZNF436, ZNF436-AS1, ZNF440, ZNF441, ZNF444, ZNF445, ZNF446, ZNF449, ZNF45, ZNF451, ZNF460, ZNF467, ZNF468, ZNF473, ZNF480, ZNF485, ZNF487, ZNF490,
ZNF496, ZNF497, ZNF500, ZNF501, ZNF502, ZNF507, ZNF511, ZNF512, ZNF512B, ZNF513, ZNF517, ZNF518A, ZNF524, ZNF526, ZNF527, ZNF530, ZNF544, ZNF546, ZNF551, ZNF552, ZNF554, ZNF555, ZNF557, ZNF561, ZNF562,
ZNF564, ZNF565, ZNF566, ZNF567, ZNF57, ZNF571, ZNF572, ZNF574, ZNF575, ZNF579, ZNF580, ZNF581, ZNF582, ZNF583, ZNF584, ZNF585A, ZNF586, ZNF587, ZNF589, ZNF592, ZNF593, ZNF594, ZNF595, ZNF598, ZNF599,
ZNF600, ZNF605, ZNF611, ZNF614, ZNF615, ZNF616, ZNF619, ZNF621, ZNF622, ZNF623, ZNF624, ZNF626, ZNF627, ZNF628, ZNF629, ZNF639, ZNF641, ZNF646, ZNF649, ZNF652, ZNF653, ZNF655, ZNF664, ZNF664-RFLNA, ZNF668,
ZNF669, ZNF670, ZNF670-ZNF695, ZNF671, ZNF672, ZNF674, ZNF675, ZNF678, ZNF681, ZNF684, ZNF687, ZNF688, ZNF689, ZNF69, ZNF691, ZNF692, ZNF695, ZNF696, ZNF697, ZNF7, ZNF70, ZNF701, ZNF706, ZNF707, ZNF718,
ZNF721, ZNF726, ZNF74, ZNF740, ZNF746, ZNF747, ZNF749, ZNF75A, ZNF76, ZNF765, ZNF766, ZNF767P, ZNF768, ZNF77, ZNF770, ZNF771, ZNF775, ZNF777, ZNF778, ZNF780A, ZNF783, ZNF784, ZNF785, ZNF786, ZNF787,
ZNF789, ZNF79, ZNF791, ZNF792, ZNF8, ZNF800, ZNF805, ZNF808, ZNF81, ZNF815P, ZNF816, ZNF816-ZNF321P, ZNF821, ZNF823, ZNF830, ZNF837, ZNF839, ZNF84, ZNF841, ZNF843, ZNF846, ZNF850, ZNF862, ZNF879, ZNF92,
ZNFX1, ZNHIT1, ZNHIT2, ZNHIT3, ZNHIT6, ZNRD2, ZNRF2, ZNRF2P1, ZNRF2P2, ZP3, ZPR1, ZRANB2, ZRANB2-AS1, ZRANB3, ZRSR2, ZSCAN12, ZSCAN2, ZSCAN21, ZSCAN22, ZSCAN25, ZSCAN29, ZSCAN30, ZSCAN31, ZSCAN32, ZSCAN9,
ZSWIM4, ZSWIM7, ZSWIM8, ZUP1, ZW10, ZWILCH, ZWINT, ZYG11A, ZYG11B, ZYX, ZZEF1, ZZZ3

Gene list: ETS1_K562_hg19_2
